# GOBP_AXONAL_FASCICULATION

Organism: Mus musculus
Source: MSigDB 2026.2.Mm, GO biological process

axonal fasciculation

Members (27):
- Megf8 (multiple EGF-like-domains 8)
- Fezf2 (Fez family zinc finger 2)
- Sema3a (sema domain, immunoglobulin domain (Ig), short basic domain, secreted, (semaphorin) 3A)
- Efna5 (ephrin A5)
- Ephb2 (Eph receptor B2)
- Epha4 (Eph receptor A4)
- Epha3 (Eph receptor A3)
- Rtn4 (reticulon 4)
- Ptprz1 (protein tyrosine phosphatase receptor type Z, polypeptide 1)
- Casp6 (caspase 6)
- Ncam1 (neural cell adhesion molecule 1)
- Celsr3 (cadherin, EGF LAG seven-pass G-type receptor 3)
- Cntn2 (contactin 2)
- Ndn (necdin, MAGE family member)
- Cnr1 (cannabinoid receptor 1)
- Wnt5a (WNT family member 5A)
- Sema5a (sema domain, seven thrombospondin repeats (type 1 and type 1-like), transmembrane domain (TM) and short cytoplasmic domain, (semaphorin) 5A)
- Crtac1 (cartilage acidic protein 1)
- Ephb3 (Eph receptor B3)
- Arhgap35 (Rho GTPase activating protein 35)
- Epha5 (Eph receptor A5)
- Nrp1 (neuropilin 1)
- Amigo1 (adhesion molecule with Ig like domain 1)
- Cdk5r1 (cyclin dependent kinase 5, regulatory subunit 1)
- Tnfrsf21 (tumor necrosis factor receptor superfamily, member 21)
- L1cam (L1 cell adhesion molecule)
- Casp3 (caspase 3)

Exact source: GO:0007413
